Organism: Homo sapiens
Source: Human Phenotype Ontology gene annotations

Genes with this phenotype in their diseases (15):
- CPE (carboxypeptidase E): BDV syndrome (OMIM:619326, 1/3)
- GLI2 (GLI family zinc finger 2): postaxial polydactyly-anterior pituitary anomalies-facial dysmorphism syndrome (OMIM:615849, 2/3)
- HESX1 (HESX homeobox 1): Hypothyroidism due to deficient transcription factors involved in pituitary development or function (ORPHA:226307, very frequent)
- KCNJ18 (potassium inwardly rectifying channel subfamily J member 18): thyrotoxic periodic paralysis, susceptibility to, 2 (OMIM:613239, 6/6)
- LHX3 (LIM homeobox 3): Hypothyroidism due to deficient transcription factors involved in pituitary development or function (ORPHA:226307, very frequent)
- LHX4 (LIM homeobox 4): Hypothyroidism due to deficient transcription factors involved in pituitary development or function (ORPHA:226307, very frequent)
- MANF (mesencephalic astrocyte derived neurotrophic factor): diabetes, deafness, developmental delay, and short stature syndrome (OMIM:620651, 1/2)
- OTX2 (orthodenticle homeobox 2): pituitary hormone deficiency, combined, 6 (OMIM:613986, 2/2)
- POU1F1 (POU class 1 homeobox 1): Hypothyroidism due to deficient transcription factors involved in pituitary development or function (ORPHA:226307, very frequent); pituitary hormone deficiency, combined, 1 (OMIM:613038, 2/2)
- PROP1 (PROP paired-like homeobox 1): pituitary hormone deficiency, combined, 2 (OMIM:262600, 6/6); Hypothyroidism due to deficient transcription factors involved in pituitary development or function (ORPHA:226307, very frequent)
- ROBO1 (roundabout guidance receptor 1): pituitary hormone deficiency, combined or isolated, 8 (OMIM:620303, 2/5)
- THRB (thyroid hormone receptor beta): Resistance to thyroid hormone due to a mutation in thyroid hormone receptor beta (ORPHA:566243)
- TSHB (thyroid stimulating hormone subunit beta): isolated thyroid-stimulating hormone deficiency (OMIM:275100, 3/3); Isolated thyroid-stimulating hormone deficiency (ORPHA:90674, very frequent)
- TSHR (thyroid stimulating hormone receptor): familial hyperthyroidism due to mutations in TSH receptor (OMIM:609152, 11/11); familial gestational hyperthyroidism (OMIM:603373, 1/1)
- ZRSR2 (zinc finger CCCH-type, RNA binding motif and serine/arginine rich 2): orofaciodigital syndrome 21 (OMIM:301132, 4/7)

Phenotype: Decreased thyroid-stimulating hormone level
Reduced amount of the thyroid-stimulating hormone (TSH), which is produced by the anterior pituitary gland and stimulates the function of the thyroid gland.
Identifier: HP:0031098
Synonyms: Decreased plasma TSH; Decreased thyrotropin level
Parent terms: is a Abnormal circulating thyroid-stimulating hormone concentration
